Organism: Homo sapiens
Source: miEAA, miRWalk GO mature

microRNAs (3):
- hsa-miR-193b-3p
- hsa-miR-769-5p
- hsa-miR-335-5p

microRNA set: GO0008483 transaminase activity
